# Receptor Mediated Mitophagy

Organism: Homo sapiens
Source: Harmonizome dataset Reactome Pathways 2024
Set type: pathway
Association: protein-pathway associations from curated pathways
Measurement: association by literature curation

Genes (11):
PGAM5 FUNDC1 ULK1 SRC MAP1LC3A CSNK2A2 CSNK2B CSNK2A1 MAP1LC3B ATG12 ATG5

Link: https://reactome.org/PathwayBrowser/#/R-HSA-8934903
